Bison bison: curated Gene Ontology annotations
Source: UniProt-GOA
Evidence codes: ISS sequence or structural similarity

Golgi apparatus (cellular component, GO:0005794)
- TLR2 (Toll-like receptor 2): located in, ISS
- PRNP (Major prion protein): located in, ISS

NADPH oxidase complex (cellular component, GO:0043020)
- CYBB (NADPH oxidase 2): part of, ISS
- CYBA (Cytochrome b-245 light chain): part of, ISS

cytoplasm (cellular component, GO:0005737)
- SRY (Sex-determining region Y protein): located in, ISS

cytosol (cellular component, GO:0005829)
- GHR (Growth hormone-binding protein domain-containing protein): located in, ISS

endoplasmic reticulum membrane (cellular component, GO:0005789)
- CYP17A1 (Steroid 17-alpha-hydroxylase/17,20 lyase): located in, ISS

late endosome membrane (cellular component, GO:0031902)
- SLC11A1 (Natural resistance-associated macrophage protein 1): located in, ISS

lysosomal membrane (cellular component, GO:0005765)
- SLC11A1: located in, ISS

membrane (cellular component, GO:0016020)
- GHR: located in, ISS
- TLR2: located in, ISS

membrane raft (cellular component, GO:0045121)
- TLR2: located in, ISS
- PRNP: colocalizes with, ISS

mitochondrial inner membrane (cellular component, GO:0005743)
- MT-CO2 (Cytochrome c oxidase subunit 2): located in, ISS
- MT-CYB (Cytochrome b): located in, ISS

nuclear speck (cellular component, GO:0016607)
- SRY: located in, ISS

nucleus (cellular component, GO:0005634)
- SRY: located in, ISS

plasma membrane (cellular component, GO:0005886)
- SLC24A1 (Sodium/potassium/calcium exchanger 1): located in, ISS
- CYBB: located in, ISS
- CYBA: located in, ISS
- PRNP: located in, ISS

respiratory chain complex IV (cellular component, GO:0045277)
- MT-CO2: part of, ISS

sarcoplasm (cellular component, GO:0016528)
- MB (Myoglobin): located in, ISS

FAD binding (molecular function, GO:0071949)
- CYBB: enables, ISS

NADPH binding (molecular function, GO:0070402)
- CYBB: enables, ISS

calcium, potassium:sodium antiporter activity (molecular function, GO:0008273)
- SLC24A1: enables, ISS

copper ion binding (molecular function, GO:0005507)
- PRNP: enables, ISS

cytochrome-c oxidase activity (molecular function, GO:0004129)
- MT-CO2: enables, ISS; contributes to, ISS

heme binding (molecular function, GO:0020037)
- CYP17A1: enables, ISS

iron ion transmembrane transporter activity (molecular function, GO:0005381)
- SLC11A1: enables, ISS

magnesium ion transmembrane transporter activity (molecular function, GO:0015095)
- SLC11A1: enables, ISS

manganese ion transmembrane transporter activity (molecular function, GO:0005384)
- SLC11A1: enables, ISS

metal cation:proton antiporter activity (molecular function, GO:0051139)
- SLC11A1: enables, ISS

nitrite reductase activity (molecular function, GO:0098809)
- MB: enables, ISS

oxygen carrier activity (molecular function, GO:0005344)
- MB: enables, ISS

peroxidase activity (molecular function, GO:0004601)
- MB: enables, ISS

steroid 17-alpha-monooxygenase activity (molecular function, GO:0004508)
- CYP17A1: enables, ISS

superoxide-generating NADPH oxidase activity (molecular function, GO:0106292)
- CYBB: enables, ISS

voltage-gated proton channel activity (molecular function, GO:0030171)
- CYBB: NOT enables, ISS

zinc:proton antiporter activity (molecular function, GO:0140826)
- SLC11A1: enables, ISS

cellular response to diacyl bacterial lipopeptide (biological process, GO:0071726)
- TLR2: involved in, ISS

cellular response to triacyl bacterial lipopeptide (biological process, GO:0071727)
- TLR2: involved in, ISS

hormone biosynthetic process (biological process, GO:0042446)
- CYP17A1: involved in, ISS

inflammatory response (biological process, GO:0006954)
- CYBB: involved in, ISS

innate immune response (biological process, GO:0045087)
- CYBB: involved in, ISS
- CYBA: involved in, ISS

iron ion transport (biological process, GO:0006826)
- SLC11A1: involved in, ISS

manganese ion transport (biological process, GO:0006828)
- SLC11A1: involved in, ISS

neutrophil mediated immunity (biological process, GO:0002446)
- SLC11A1: involved in, ISS

progesterone metabolic process (biological process, GO:0042448)
- CYP17A1: involved in, ISS

removal of superoxide radicals (biological process, GO:0019430)
- MB: involved in, ISS

steroid metabolic process (biological process, GO:0008202)
- CYP17A1: involved in, ISS

superoxide anion generation (biological process, GO:0042554)
- CYBB: involved in, ISS

superoxide metabolic process (biological process, GO:0006801)
- CYBB: involved in, ISS
